# golgi

Organism: Homo sapiens
Source: Harmonizome dataset GeneRIF Biological Term Annotations
Set type: biological term
Association: gene-biological term associations from literature-supported statements describing functions of genes
Measurement: association by literature curation

A compound membranous cytoplasmic organelle of eukaryotic cells, consisting of flattened, ribosome-free vesicles arranged in a more or less regular stack. The Golgi apparatus differs from the endoplasmic reticulum in often having slightly thicker membranes, appearing in sections as a characteristic shallow semicircle so that the convex side (cis or entry face) abuts the endoplasmic reticulum, secretory vesicles emerging from the concave side (trans or exit face). In vertebrate cells there is usually one such organelle, while in invertebrates and plants, where they are known usually as dictyosomes, there may be several scattered in the cytoplasm. The Golgi apparatus processes proteins produced on the ribosomes of the rough endoplasmic reticulum; such processing includes modification of the core oligosaccharides of glycoproteins, and the sorting and packaging of proteins for transport to a variety of cellular locations. Three different regions of the Golgi are now recognized both in terms of structure and function: cis, in the vicinity of the cis face, trans, in the vicinity of the trans face, and medial, lying between the cis and trans regions. (Gene Ontology, GO_0005794)

Genes (447):
ABCA1, ABCA12, ABCA3, ABCB11, ABCB6, ACBD3, ACSL3, ADAM19, ADAMTS9, ADRA2A, ADRA2B, AGAP2, AGPAT3, AKAP9, ANXA1, ANXA6, APBA3, APOA5, APOB, APOE, APP, AQP2, AQP4, ARF1, ARF4,
ARF6, ARFGAP1, ARFGAP2, ARFGAP3, ARFGEF1, ARFGEF2, ARFRP1, ARHGAP21, ARL1, ARL3, ARL4A, ARPC2, ATF6, ATG9A, ATL1, ATP11B, ATP1B2, ATP2C1, ATP6AP2, ATP6V0A2, ATP7A, ATP7B, ATXN2, B4GALT1, B4GALT2,
BACE1, BCAP31, BCL2, BET1, BICD1, BICD2, BLZF1, BMP15, C1GALT1, C6orf89, CAPN1, CAPN2, CCDC88A, CCNE1, CD14, CD1E, CD36, CD59, CD63, CDC25C, CDC42, CDH5, CDK1, CDK5, CDK5RAP2,
CEP350, CERK, CERKL, CERT1, CFTR, CHGA, CHRNB1, CHRND, CHST2, CHST6, CKB, CLASP1, CLASP2, CLCN3, CLIC5, CLN3, CLTC, CLU, CMTM2, COG1, COG2, COG3, COG4, COG5, COG6,
COG7, COL11A1, COL11A2, COL1A2, COPA, COPB2, COPZ1, COPZ2, CORO7, CREB3, CRYAB, CSF1R, CSNK2A1, CSNK2A2, CSNK2B, CST3, CTBP1, CTBP2, CTNNA3, CTSB, CTSD, CTTN, CUX1, DDHD2, DENND5A,
DIAPH1, DYM, DYNLRB1, EGFR, ELOVL5, EPB41L3, ERP29, ERP44, F2RL1, FAM20A, FAM20C, FGD1, FILIP1, FKRP, FLOT2, FLT1, FOLH1, FOXO1, FTCD, FUS, GABARAPL2, GAD1, GALNT1, GAS1, GBA1,
GBA2, GBF1, GBP1, GBP5, GCC2, GCNT1, GCNT3, GDF9, GGA1, GGA2, GGA3, GIT2, GJA1, GJB1, GLG1, GMDS, GNB1, GNE, GNG2, GNG3, GNPTAB, GOLGA2, GOLGA3, GOLGA4, GOLGA5,
GOLGA7, GOLGB1, GOLIM4, GOLM1, GOLPH3, GOLPH3L, GORASP1, GORASP2, GOSR1, GOSR2, GPC3, GRB2, HAMP, HCK, HDAC6, HID1, HOOK2, HPCA, HPSE, HRAS, HS3ST1, HSP90AA1, HSPA4, HTT, IFT20,
IGF2R, INF2, INPP5B, INS, INSIG2, ITGA2B, ITGA3, ITGB3, JUN, KCNA3, KCNH2, KCNIP3, KCNIP4, KCNJ2, KCNJ3, KCNQ2, KCNQ3, KDELR1, KIFAP3, LACRT, LCK, LIMK1, LMAN1, LRP10, LRRK2,
LY96, LYN, LZTR1, MACF1, MAN1A1, MAN1B1, MAN1C1, MAN2A1, MAN2B1, MAP2K1, MAP4K2, MAPK1, MAPK14, MAPK3, MAPT, MAVS, MC1R, MGAT2, MGAT5B, MMD, MMD2, MTOR, MUC2, MYH9, MYO18A,
MYO6, NAPA, NDEL1, NDFIP2, NET1, NEWENTRY, NFKB1, NIN, NINL, NLRP7, NMNAT1, NMNAT2, NMNAT3, NOS1, NOS3, NRAS, NRBP1, NSDHL, NUCB1, NUCB2, OCRL, OPTN, OSBP, OSBPL7, PAFAH1B1,
PANX1, PANX3, PAQR3, PARD3, PCSK9, PDCD10, PDIA2, PI4KA, PI4KB, PIK3C3, PITPNB, PITPNM1, PKMYT1, PLA2G4A, PLAAT4, PLCB3, PLCG1, PLEKHA3, PLEKHB2, PLEKHG4, PLK1, PLK3, PLOD3, PLP1, PLPP1,
PLSCR1, PMEL, POMGNT1, PPM1L, PPP6C, PRAME, PRKAA1, PRKCA, PRKCD, PRKCE, PRKCH, PRKD1, PRKD3, PRKDC, PSKH1, PTGS1, PTPN2, PTTG1, PXN, QPCT, QSOX1, RAB11A, RAB11B, RAB14, RAB1A,
RAB1B, RAB22A, RAB26, RAB30, RAB33B, RAB34, RAB41, RAB43, RAB6A, RAB6B, RAB7B, RAB9A, RAF1, RAPGEF1, RASGRF1, RASGRF2, RASGRP1, RASSF1, REEP3, RGP1, RGR, RHBDF1, RHOBTB2, RHOBTB3, RHOD,
RINT1, RNF24, RP2, RPS6KB1, RRAS2, SACM1L, SCAP, SCFD1, SCYL1, SDF4, SELP, SERPINA1, SGMS1, SGMS2, SGPP1, SH3GLB1, SLC30A5, SLC35A1, SLC35A2, SLC35A3, SLC35B4, SLC35C1, SLC35D2, SLC39A7, SLC40A1,
SLC4A1, SLC6A3, SLCO1B1, SLK, SNX1, SNX2, SNX4, SOD1, SORT1, SPATA16, SPPL3, SPTBN2, SRC, SREBF2, ST3GAL1, ST6GALNAC1, STAT5A, STAT5B, STK25, STMN2, STMN3, STX16, STX17, STX5, STX6,
SUMF1, SUN2, SURF4, TAP1, TBC1D20, TBCE, TGFB1, THBS1, TIAM1, TLR2, TLR4, TLR9, TMF1, TNF, TNFSF10, TP53, TP73, TRAF3, TRAPPC3, TRAPPC4, TRIP11, TRPM8, TXNDC8, UBIAD1, UBXN2B,
UGT1A1, UMOD, USO1, UXS1, VAMP4, VAPB, VCP, VCPIP1, VPS13B, VPS52, VPS53, VPS54, VRK1, VTI1A, WHAMM, WLS, YIF1A, YIPF3, YIPF5, YWHAZ, ZDHHC2, ZW10
